# Ahr (aryl-hydrocarbon receptor)

Organism: Mus musculus
Source: RegNetwork

Targets (1615):
Plpbp, Ca10, Hpdl, Atp8b5, Ppm1b, Chd6, Negr1, Phykpl, Rpl3l, Snord19, Mira, Frrs1l, mmu-miR-183-3p, Lppos, Mucl3, Pld6, Rnf41, Gsn, Sh3bp4, Ppp1r37, Pan3, Slitrk1, Map7d1, Zbtb17, Eef1d,
Rnf11, Atf3, Kcnd3, Fahd1, Hps6, Sfmbt2, Mir1893, H2bc23, Pdlim5, Zbtb25, Trappc6a, Ppia, Btg2, Rbm45, Gm10649, Trim39, Pgrmc2, Zbtb18, Chd3, 1110006O24Rik, Lgalsl, BC017158, Csgalnact2, Mrps35, Prdm11,
Tnrc6b, mmu-miR-293-3p, Ttpal, Hsp90ab1, Agap1, Ntrk3, mmu-miR-293-5p, Gnaz, Ftmt, Tunar, Gamt, C130021I20Rik, 9430041J12Rik, Rarg, mmu-miR-3058-3p, Mpc1l, Aplp1, Smg7, Phox2b, Pax2, Tpgs2, H4c1, Mir1946b, Tnpo3, Vegfb,
Adprs, Trim27, Avpr2, Micos13, Fndc5, Deptor, Brd7, Mir5118, Zfp692, L3mbtl3, Mir544, mmu-miR-199a-3p, Ahcyl1, Snord14a, H1f1, Zswim6, Astn2, Clspn, Klrg2, Slc12a6, Cacna2d2, Fkbp1a, Epha1, Zmynd19, Ptprk,
Nfkbib, Zbtb42, Ndst2, H2bc3, Hsp90aa1, Slc44a4, 1700084E18Rik, Rbm42, Tnrc6c, Krt14, Pierce1, Skil, Emcn, Tmem126b, Dnttip1, Kif1c, Egr2, Klf1, Cdk6, Fam209, Rack1, mmu-miR-702-3p, Apom, Per1, Rtn2,
Fitm2, Zfp704, Mtdh, H4c17, Psd, Trim33, Tial1, Scai, Nlgn2, Nr1i3, Usp9x, Nacc1, Samd4b, 2810013P06Rik, Siah2, H4c18, Bnc2, Heatr9, Lyrm9, Ammecr1l, Mir207, Tnni3, Entpd1, mmu-miR-3084-5p, Glra1,
Ydjc, Thap1, Mir6349, Zmiz2, 6230400D17Rik, Hes3, Naa35, Zfp536, Gatad2a, Ppt2, Zbtb44, 2310011J03Rik, Mink1, Igfbp7, Slc25a36, Heca, Krt17, Prkaca, H2bc4, Siae, Tpp1, Wdr26, Ppp1r12c, Pfn3, Rab3il1,
Sar1a, Immt, Stag1, Zbtb41, Foxp2, Hmx2, Numbl, Rbms3, Zdhhc7, Eml2, Noa1, mmu-miR-183-5p, Cbx7, Defb25, Znrf1, Gdf10, Tmem40, Sod1, Rap1a, Hmga1b, mmu-miR-1966-3p, Fxr2, Mir219a-1, Kcna4, Six2,
Herc4, Trpm7, mmu-miR-3058-5p, mmu-miR-5134-3p, Gm13446, Rtn4rl1, mmu-miR-155-3p, H2ac23, Syt17, Ndufs3, Josd2, Cited1, H2ac4, Hoxa5, Hnrnpab, Eaf2, Dnajc4, Cyp24a1, Ubac1, Usp35, Rassf5, Adcy1, Isg15, Cxxc5, Etfb,
Pcyox1, Faah, Mid2, Txndc17, Lctl, Polr1g, Klf5, Bhlhe41, Ehmt2, Alkbh5, Tktl1, Snta1, Becn1, 1110028F11Rik, D330050I16Rik, Nhlrc1, Mtf2, Tomm6, Plekhg2, Zbtb7b, Irs3, Onecut3, Xpo6, Ddx19b, Lhx5,
Lif, Fgd6, Izumo4, Cnr1, Adra1d, Wnt7b, Mir9-3, mmu-miR-5107-5p, H3c10, Shroom4, Pitpnm1, Anks1, Agrn, H2bc27, Mir6420, Crppa, Six5, Kif18a, Smad5, Ascc2, Npas3, Cul1, Cyp2a5, mmu-miR-3110-5p, Neurod2,
Vangl2, Evx1, Rgs16, Epb41l4b, Slc26a10, Syt8, Cdk2ap2, mmu-miR-140-5p, Neurl4, Samd4, Kalrn, Slc25a43, Dmgdh, Zfp91, Doc2b, mmu-miR-7a-5p, Fut9, Prx, Syngr3, 1700008J07Rik, Mgst1, Cimip4, H3c1, Neurod1, Nfkbid,
Prkd3, Zdhhc17, Pnpla6, mmu-miR-133a-5p, Mdga2, 3830408C21Rik, Nav2, mmu-miR-294-3p, Dstyk, Plpp1, Mrpl49, 5430405H02Rik, Hes5, Mir124a-3, mmu-miR-124-3p, Ciart, Ikzf2, mmu-miR-1a-3p, Gdi1, Kitl, Phf2, Epb41l1, mmu-miR-3097-3p, Lmo2, Npcd,
Rap2b, H2ac11, Cacna1g, mmu-miR-9-5p, 9530036O11Rik, Klf2, Ppic, Stc2, Cyp1b1, Fibp, mmu-miR-483-5p, Ampd2, 1700031A10Rik, Ccnd2, Mir1247, Fnbp1l, Zfp783, Sec61a1, Strn4, Eral1, Rabep1, mmu-miR-125b-2-3p, Tmem95, Slc6a6, Pcdhga11,
Pcdhgc3, Lypd6, Gpn2, Prpf40a, Yars2, Ints6, Kcng1, Ubtf, Tra2b, Efnb3, Arfgap2, Nudt11, Atf2, AI480653, Pias2, Hivep2, Snx8, Trp53inp1, Nol3, Elac2, Timm23, mmu-miR-324-5p, Cpeb2, mmu-miR-698-5p, Gnai1,
Arid3a, Snx30, Dbx2, Dph2, Cbx6, Pvt1, Pitx1, Olig2, Slc1a4, Fbxl16, Pabpc1, Tox, Inpp5j, Slk, Otub1, mmu-miR-5617-5p, Ptgs2, Atp2b1, Macrod1, Krt16, Tdrd3, 0610009L18Rik, Mir125b-2, Man1c1, Pdgfa,
mmu-miR-295-3p, Mir759, Rpl10a, Chchd10, Zbtb45, Nptx2, Phpt1, Tmem59l, Cobll1, Snord69, A930004D18Rik, Cib1, Apeh, mmu-miR-196a-5p, Pet100, mmu-miR-324-3p, Polr1d, Vegfa, Ankrd28, Fbxl15, Map2k4, Alcam, Rps26, Snora26, Mir6350,
P4htm, Hdac7, St14, Doc2g, Pcdhga10, H2bc14, Brinp2, Icam5, Rhobtb2, Senp3, Usp31, Tpgs1, Ebf3, mmu-miR-134-3p, Kcnq5, Med30, Pcdh8, Ablim2, Actc1dt, BC024479, Timp4, Tedc2, Sik2, Tmod1, Hic1,
Gm16793, F2rl1, mmu-miR-140-3p, mmu-miR-3088-5p, Lat, mmu-miR-29b-3p, Rgs7bp, Neurog2, Grm5, Herpud1, Camk2b, 1700125G02Rik, Rnasek, Gsr, Atf7ip, Ccnl1, Zfp423, Hibadh, Cry1, Insl3, Dmrt1i, 1700001G17Rik, mmu-miR-382-5p, Kcnab3, Hoxb6,
Usp27x, Pafah1b1, Ntn1, Zbtb7a, Ltbp4, Mthfr, Nxph1, Pfn1, Pwwp2a, Max, Rfx4, Ush1c, 4930542D17Rik, Mir6353, Cbarp, Neurog1, Rnf44, Egr1, Syndig1l, Cfl1, Epha4, Ush1g, Mastl, 1700018L02Rik, 9030612E09Rik,
Fcho2, Fbxo33, Npas1, Angptl2, Csrp1, mmu-miR-3107-5p, Gm11762, Rgs9bp, Dlgap1, mmu-miR-146b-5p, Eri3, Chrd, Fignl2, Fzd5, C77370, Mir6244, Mir1905, Ap2b1, Ptf1a, Gjb6, Zbtb7c, Inca1, mmu-miR-345-3p, Ppp2r5b, Sack1d,
Cacng4, Senp6, Ulk1, Adgrl1, Mir5122, Pcdhga4, Arc, Pds5a, Zkscan8, Kncn, Mir7-1, Ino80dos, Mir3093, Iqgap2, Mir129-2, Slc37a4, Cdc26, H1f10, Pfkfb3, Klf3, mmu-miR-3077-5p, Ring1, mmu-miR-196a-1-3p, Nop10, Atl2,
Wnt4, Mlx, Kcnh2, Lnpk, Zc3hav1l, Bcl11a, Tbx18, Igfbp3, Plxnd1, Itpr1, Uck2, Spry4, Ptchd1, Calcoco1, mmu-miR-675-3p, Prmt5, Traf7, Erg28, Matcap1, Mir466q, Kcnip3, 9330158H04Rik, Ccl27a, Hunk, Thap2,
Jag1, Rnaseh2a, Or9k2, Ralgapb, Cd83, Prex2, Arx, Myo1e, H3c2, Marcks, Dnajb3, Pprc1, Pdf, Catsperd, Inafm2, Oxsr1, Rprd1a, Gtf2a2, Pkp4, Zmynd8, H2ac19, Npr1, Rbm6, Hmbox1, Cidea,
Rmdn2, Ism1, Hectd3, Nlrx1, Rel, Stat1, Nme2, Drd4, Zbed5-ps, Zbtb3, Has2, BB283400, Sox5, Lrrk1, Ppp1r3d, Ccdc106, Smarcd1, 2610027K06Rik, A330033J07Rik, Ybx2, mmu-miR-9-3p, Cnppd1, Il7, Mex3b, Slc4a2,
Tktl2, En1, Myf5, Polr3gl, Mir1952, Wiz, Spcs3, Isl1, Lamb1, Ammecr1, Mir675, mmu-miR-338-5p, Mir196a-2, Rnf38, Sp4, C530005A16Rik, Gbx2, Daxx, N4bp3, A330069E16Rik, Hs6st1, Kif1b, Trim35, Entrep3, Ptma,
Mex3a, Ift25, mmu-miR-486-5p, Rsbn1, Dennd6a, Aqp3, Pou2f2, Dtnb, A630072M18Rik, Ccnt1, Kmt2e, Lrrtm2, St3gal2, Trim23, Zfp362, Rela, Syt6, Hmga1, Bacc1, Sp1, Cst11, Mir330, Txndc16, H4c9, Ccdc166,
Dlgap4, Repin1, mmu-miR-5107-3p, mmu-miR-1247-5p, Tex14, mmu-miR-330-5p, mmu-miR-3077-3p, Cldn18, Pitpnm3, Brsk1, Sox12, Txnl1, Jdp2, Stx16, Acot6, Cyp19a1, Bfsp1, Exoc3l, Cldn7, H2ac1, Nr2f1os, Adam15, Hoxb2, mmu-miR-486-3p, Rtn4,
Mir219a-2, Dchs1, Traf3ip2os1, Elavl4, Rbl1, Usp1, Pcx, Dusp3, Zfp622, Nphs1os, Aspdh, Lgi4, Srsf6, Asxl1, mmu-miR-5617-3p, Sntb1, Ppp3ca, Cdc42ep5, H2ac15, mmu-miR-1a-2-5p, Sft2d2, Degs1, 2310034G01Rik, Mgll, Slc14a2,
Sdk1, Mafk, 2210039B01Rik, Fmr1, mmu-miR-135b-3p, Traf4, Psmd8, Tmem64, Axin2, Cacna1b, Mir705, Zfhx3, Mb21d2, Grik2, Sipa1, Col12a1, Btbd9, mmu-miR-219-2-3p, Setd1a, Kbtbd12, Kif5a, mmu-miR-702-5p, Sema5b, Zfp516, Hus1b,
Nr2f1, Zeb2, Zfp696, mmu-miR-32-5p, Phlda3, mmu-miR-485-3p, 4930570G19Rik, Xpo1, H2ax, mmu-miR-295-5p, Atf5, Mov10, Mafa, Rps6ka4, mmu-miR-1199-3p, Cnpy2, Yars1, Hoxa11, Gm266, Zhx2, Gcc1, Nfya, Rxrb, Abhd10, mmu-miR-132-3p,
H2ac25, Prdm8, Osbpl6, Arfgef1, mmu-miR-3107-3p, Pagr1a, 5930403L14Rik, Nectin1, Smad7, Sox2, Zfp219, Itga3, Zgrf1, Rex1bd, Xtbd1, Noc2l, Gabrb3, Mir6410, Otx2, Clcnka, Ldlrap1, Fam163b, Rdh5, Arrb1, Tmpo,
Ccdc85b, Sowahb, Snx18, Alx1, Macroh2a2, Lrrc59, Bcl11b, Eeig2, Mir6394, P2ry13, Dnajb14, Kcnk12, Ctbp2, Asphd1, Parn, Bloc1s1, Ralbp1, Tfap4, Morc2a, Erf, Pccb, Maf, Kcna2, Sart1, Zfp710,
Hoxb5, Cic, Faap24, Kdm5a, Foxd2os, mmu-miR-1247-3p, Ccn1, Wnk2, Vax2, Xrcc6, H4c12, Hes1, Muc1, Slc16a2, Bhlhe40, Ptprcap, G6pc3, Irx2, Coasy, Oip5os1, B230323A14Rik, Hoxb7, Dancr, Banf1, Trip12,
Emx2os, Lrp5, Ap4s1, Znhit3, Klf4, Sh2d1b2, Setd5, Chd7, Gspt1, A530013C23Rik, Mrpl36, Tcta, mmu-miR-698-3p, Wdr33, Plcb1, Dtd1, Tshz2, Tmed3, Fkbp4, Kank4, Gm11190, Memo1, Dennd5a, Pim2, Tbl1x,
Mir6361, Tapbp, Fhip1b, Fam193b, Nes, Ppp1r14a, Kazald1, Ncoa1, mmu-miR-29a-5p, Shisa6, C1galt1, Stub1, Stxbp6, Dcp1b, Cpsf7, Phkb, H2bc11, mmu-miR-5134-5p, Pth1r, Hint1, Bcap31, mmu-miR-874-3p, Cyp1a2, mmu-miR-485-5p, Slc7a14,
Fbxo2, BC003266, Maml3, Il17d, mmu-miR-196a-2-3p, A230070E04Rik, Igfbpl1, Xylt2, Tafa5, Nfkb1, Fbxw8, Zfr, Hs3st3b1, Cnbp, Kl, Crnde, Grin2b, Neurl1a, Mettl8, Mapre1, 1700034P13Rik, Dock3, Sh3pxd2a, Pofut4, mmu-miR-124-5p,
Gabbr2, Ankfn1, Slco5a1, Peak1, Mir5130, Timp3, H2ac18, Cpeb4, Mir1950, Mir669n, E130317F20Rik, Shb, Ark2c, Gdf1, Far1, Kctd15, Vim, Stox1, Six1, Brsk2, Gm10549, Tmem28, Adam23, mmu-miR-199a-5p, Dock5,
Ctsk, 2610035F20Rik, Prrt1, Mchr1, mmu-miR-219-5p, Mael, Dll4, Mir5134, Acadsb, Lcorl, Rab6a, Tmcc1, Ppp1r14c, Tmem127, Irs4, Zmym2, Epm2aip1, Hsd17b1, Ppfia3, Igf2, Nsf, Wrn, Flt1, Npr3, Ntan1,
9430038I01Rik, Tlnrd1, Arhgdia, Stard13, Mir467f, Ezh2, Plxna3, Polg, Mrpl28, Soat1, Prlhr, Trnp1, Wdr6, Rbbp6, Dlx1, mmu-miR-3097-5p, 2410004I01Rik, Adgrb2, Chmp7, Faap20, Actr1a, Pik3cb, 0610039K10Rik, Hand1, Kcnj12,
Mid1ip1, Mir1963, Bop1, Mir146b, H2bc24, Mtx1, Chaserr, Usp39, Tmem125, Lemd3, Foxp1, Gdf6, Cldn5, Cacnb3, Sbno1, Sod3, Arhgap33, Top3a, 6330418K02Rik, Dclk1, Eif5a2, Mir1945, Gdf7, Trim8, Ier5l,
Slc35g2, Mir6393, Retreg1, Carmil3, Mir9-1, Smcr8, Ltap1, Crtc2, Nelfa, H2aj, Usp36, Prlr, Slc4a7, Rras, Dact3, mmu-miR-3084-3p, Adam12, Dab1, Ro60, Esco2, mmu-miR-32-3p, AV039307, Nrgn, BC033916, A230072C01Rik,
Speg, 9530082P21Rik, Grk4, Pou3f2, Qrich1, Mir483, Chmp5, Helt, Igf2os, mmu-miR-219-1-3p, Dync2i2, Mroh5, Bcr, Or2f1b, H2bc15, Hnrnpu, Eif5, Pigv, Art1, Foxa2, mmu-miR-212-3p, Mapkbp1, mmu-miR-668-5p, Lzts2, 4921524J17Rik,
Rnf39, Celf2, Atxn7l2, Creb1, AI462493, Cnnm1, Chmp1a, Alkal1, Afg2b, Cplane2, mmu-miR-340-3p, Hscb, B4galt2, mmu-miR-212-5p, Dynll1, mmu-miR-708-5p, Mapk12, Susd6, Sim2, Loxl1, Pcdhga9, Lvrn, Pde1b, Ankhd1, Trim47,
Azin2, Ppp1r3e, Il1rap, Ppargc1a, Lrrc73, Tcea3, Ubc, Slc25a22, Hic2, mmu-miR-374c-5p, Aip, BC057079, mmu-miR-129-2-3p, Sppl2c, Onecut1, Relb, Nrf1, Senp2, Arl8a, Eml3, Fam110b, Kctd16, Trib2, Sfxn5, Hoxa10,
Esrp2, Dmpk, Insrr, Skor1, Zbtb35, Chmp2a, Actg1, Syt9, Fst, Spem1, mmu-miR-146b-3p, mmu-miR-3093-3p, Rai1, Cnot12, Srcin1, Armc6, Slc25a28, Prrg3, Eef1g, Ss18, Pnma2, Uhmk1, Pip4k2a, mmu-miR-483-3p, Pcdhga5,
Cavin3, Kit, Tnf, Epb41l2, Ptpn22, Cbln1, Afap1l1, 9530052E02Rik, mmu-miR-330-3p, Map3k10, Lancl3, Klf9, Irgq, mmu-miR-320-5p, H2ac20, Amd2, Hsf4, Grm3, Socs3, Lrrc47, mmu-miR-7a-1-3p, mmu-miR-3088-3p, Nckap5l, Mapk8ip3, Tmod4,
Xiap, Tusc2, Tnxb, Htr4, Nudt10, Whamm, C1qbp, Opa3, Sptbn4, Snord66, Tmem198, A930016O22Rik, Nr2f2, Tmem42, Ttc3, Cntfr, Mtch1, Lrp3, mmu-miR-294-5p, Septin8, Rnf128, Letm2, mmu-miR-3093-5p, Myo9a, Lrrn2,
Inhbb, Camk2d, Bud23, Baiap2l2, Pou3f1, Slc7a5, Eif2b4, 1700016G22Rik, Usp25, Klhl14, Gsg1l, Krt15, Meis2, Lbhd2, A330032B11Rik, Mir1970, Ctsa, Nr6a1, mmu-miR-340-5p, Pptc7, Arhgap44, Rpl37rt, Kcnk1, Tbc1d9, Foxp3,
mmu-miR-668-3p, Met, Mrpl45, Dio3os, Sdccag8, Raly, Apln, Hipk1, Epb41, Arnt, Eif4b, Jag2, Dhrs3, mmu-miR-374c-3p, Pafah1b3, Actn1, Hist1h2ap, Acot2, Dph1, Ankrd27, AU022754, Etv4, Enkd1, Tmem63b, Dnajc11,
Htr5a, Smo, Actl10, Trpa1, AI848285, Espn, Cbfa2t3, mmu-miR-382-3p, Sh3kbp1, Pim1, Spast, Atp12a, Isl2, Slain2, Grin2a, Mrps15, Kcnd3os, Dennd2d, Ubald1, Mapk11, Cers1, Bcat2, mmu-miR-1934-3p, Gm6981, Mir6371,
Or51b6, Keap1, Cinp, mmu-miR-96-3p, Pank4, Gtpbp3, Tspan13, mmu-miR-874-5p, Marchf4, Tbc1d10b, Atp6ap2, Tacc3, Rbm27, Snord95, Snord96a, Fhod3, Tssk6, Gjd2, Cenpo, Tsen54, Pabpc4, Icam4, Cacng1, Vsnl1, Pcdhga8,
Xpo4, Tpcn1, Snora28, Kdm6b, Psd2, Plekha3, Gata3os, Tssk3, Rhbdl1, Snora68, Kansl1, Trim71, Prkcg, Tprn, Prdm16, Syt1, Tgfbr1, Efna4, Nr2c2, 4932441J04Rik, Mir453, Tmem222, Uggt1, Tbc1d30, Foxl3,
Gabra5, Trhde, Mir32, Ppp1r9a, Eefsec, Tle1, Mgat4a, Otx2os1, mmu-miR-760-5p, Nop53, Eif2b3, A830018L16Rik, Slc25a11, Efna5, Cyp1a1, Coa5, Il6, H3c15, Lmod1, Calcr, Sugt1, Sox14, Kdm1b, Acat2, Sorl1,
Pcdhb4, Dnajc16, Morf4l2, Bola2, Hand2, Itpka, mmu-miR-155-5p, H2ac12, Kdm3b, Necab2, Mctp2, Agap3, Nhs, Kcnn4, Rictor, Znrf4, Immp1l, Chrm4, Dpt, Cdc14a, Rrp8, Slco1b2, Larp4b, Bag1, Ptgds,
Amd1, Lipe, Ssbp3, mmu-miR-3110-3p, Mocs3, Tada2b, Colgalt1, mmu-miR-708-3p, Zcchc14, Nfix, Or52e7, Trim11, Krt1, Tpm4, mmu-miR-132-5p, Usf3, Hnrnpul1, Oser1, Slc34a2, Ebag9, Rasgef1b, Aaas, Adam9, Ahcyl2, Trip13,
Twist2, Sfrp2, Auts2, Tom1, Mrpl53, Gpc3, Purb, Ppara, Atp8a1, Eif4g1, Sema4g, Fbxw9, Syt12, Usp15, Mir5710, mmu-miR-320-3p, Sdf4, Lrrc42, Tjp1, Zic2, Ewsr1, Dbi, Eif4enif1, Stard10, Ppp1r16b,
Lonrf1, Bhlhe22, Zfx, Mir1895, C2cd2l, Cacna1c, 4930488L21Rik, Zmiz1, Lrrc8d, N4bp2l1, Zbtb21, H3c14, Dnaja4, mmu-miR-1199-5p, Yju2b, mmu-miR-345-5p, Fgf8, Fbxo34, Mir1898, Yipf5, Polk, BC017647, Rasa2, Arhgef25, mmu-miR-134-5p,
A330041J22Rik, Praf2, Nr3c1, Mvp, Mllt6, Slc6a5, Cks1b, Myh11, Dmrta2, Chrne, Nt5c2, Rufy3, Bet1l, mmu-miR-96-5p, St6galnac3, Zfp513, Acot1, Nthl1, Foxred1, Ywhaq, Foxq1, mmu-miR-338-3p, Prdm13, Mybph, Paics,
Kmt2b, B130024G19Rik, Rbm15b, mmu-miR-29a-3p, Stk11, Celf1, Nfatc1, mmu-miR-365-2-5p, Alkbh7, mmu-miR-365-3p, Gria4, Ankrd39, Trim44, Slc1a2, Atg3, Hmgn2, C4b, Rab5b, Rab3a, Nectin3, Slc25a3, Prmt6, Mdfic, Syp, Btaf1,
Zfp358, Mir124-2hg, Mir6376, Mxi1, Ttc34, Ranbp1, Ttc39a, H2bc26, Ctdspl, Gm5069, Slc5a5, Ncor1, Socs1, Hoxa3, Inha, Kbtbd13, Aplp2, Camkv, Map3k11, Smc6, Pdzrn4, U05342, Hoxc4, Gria3, Kctd1,
Matr3, Mrtfa, Hs6st3, Ephb6, Slc7a3, mmu-miR-675-5p, Tshz3, Armh1, Msi2, Tsc22d4, Prepl, Ccdc107, Uqcr11, Kcnj9, Klf15, Clock, Pdia5, Gm20554, Hnrnpdl, Fut8, Mecp2, Phc2, Ltbp3, B3galt2, Rb1,
Gnl3, Lpp, Pank3, Ndufaf8, Birc6, Gata6, 4732491K20Rik, mmu-miR-29b-1-5p, Mir6369, Adamtsl3, Fam171a2, mmu-miR-125b-5p, Anxa6, Fam120aos, Upf3a, Smarca5, Arf4, Ggnbp2, Rev1, Dip2c, Mblac1, Kcna7, Pcbp1, Ctnnbip1, Rprd2,
Lrp1, Xpr1, 4930509E16Rik, Gm10190, mmu-miR-129-5p, Paqr4, Arsg, Grk5, Lhfp, Rassf1, Galnt12, mmu-miR-760-3p, Mir702, Ankrd40, Zfp532, Lhfpl4, Gad1, Dhx16, Relt, Lamc1, Pias1, Klhdc3, mmu-miR-135b-5p, mmu-miR-1966-5p, Prr3,
Cdc42, Fiz1, Fadd, Wnt5a, mmu-miR-133a-3p, Mir5125, Terf2, Egln1, Eno3, Pcdhga12, Rasgrp2, Cd320, Ntf5, Setd2, Ntn4
